Organism: Mus musculus
Source: Rat Genome Database disease ontology annotations
Evidence codes: EXP inferred from experiment; IDA direct assay; ISO sequence orthology

Genes annotated directly (33):
- Ndufaf5 (NADH:ubiquinone oxidoreductase complex assembly factor 5): ISO from ClinVar PMID:25741868
- Ap1s1 (adaptor protein complex AP-1, sigma 1): ISO from ClinVar PMID:19057675
- Abcc2 (ATP-binding cassette, sub-family C member 2): IDA PMID:16899240; ISO from CTD PMID:16611851; ISO PMID:8662992 | treatment, ISO PMID:15846474
- Abcc3 (ATP-binding cassette, sub-family C member 3): ISO PMID:16543292
- Ugp2 (UDP-glucose pyrophosphorylase 2): ISO from ClinVar PMID:25741868
- Bcl2 (B cell leukemia/lymphoma 2): ISO PMID:26459859
- Csf3 (colony stimulating factor 3 (granulocyte)): ISO from CTD PMID:8602625
- Calb1 (calbindin 1): ISO PMID:12204357
- Champ1 (chromosome alignment maintaining phosphoprotein 1): ISO from ClinVar PMID:25741868
- Hgf (hepatocyte growth factor): treatment, ISO PMID:9073133
- Col7a1 (collagen, type VII, alpha 1): ISO from ClinVar PMID:25741868
- Sod2 (superoxide dismutase 2, mitochondrial): treatment, ISO PMID:27019981
- Gata6 (GATA binding protein 6): ISO from ClinVar PMID:25741868
- Jag1 (jagged 1): ISO from ClinVar PMID:25741868
- Setbp1 (SET binding protein 1): ISO from ClinVar PMID:20436468
- Sgpl1 (sphingosine phosphate lyase 1): ISO from ClinVar PMID:25741868
- Grin2b (glutamate receptor, ionotropic, NMDA2B (epsilon 2)): ISO from ClinVar PMID:25741868
- Vipas39 (VPS33B interacting protein, apical-basolateral polarity regulator, spe-39 homolog): ISO from ClinVar PMID:20190753
- Pkd2 (polycystin 2, transient receptor potential cation channel): ISO from ClinVar PMID:25741868
- Sptb (spectrin beta, erythrocytic): ISO from ClinVar PMID:25741868
- Ugt1a1 (UDP glucuronosyltransferase 1 family, polypeptide A1): ISO PMID:15753292; ISO from CTD PMID:20194756; ISO PMID:21993917 | severity, ISO PMID:16609363 | susceptibility, ISO PMID:10091405
- Tnf (tumor necrosis factor): ISO from CTD PMID:10379864
- Spop (speckle-type BTB/POZ protein): ISO from ClinVar PMID:25741868
- Alas2 (aminolevulinic acid synthase 2, erythroid): ISO PMID:8351413
- Abcb11 (ATP-binding cassette, sub-family B member 11): ISO from ClinVar PMID:20414253
- Med13l (mediator complex subunit 13-like): ISO from ClinVar PMID:25741868
- Tsc1 (TSC complex subunit 1): ISO from ClinVar PMID:25741868
- Hmbs (hydroxymethylbilane synthase): ISO PMID:3963818
- Scn2a (sodium channel, voltage-gated, type II, alpha): ISO from ClinVar PMID:23935176
- Stxbp1 (syntaxin binding protein 1): ISO from ClinVar PMID:18414213
- Slco1b2 (solute carrier organic anion transporter family, member 1b2): EXP from CTD PMID:18296417
- Gtpbp3 (GTP binding protein 3): ISO from ClinVar PMID:25741868
- F7 (coagulation factor VII): ISO PMID:14724430

Genes annotated directly: ISO from ClinVar (7):
Pura, Csnk2a1, Asxl3, Hivep2, Ppp2r5d, Dyrk1a, Slc30a9

Further genes annotated to more specific terms (98):
Abcb4, Adamts13, Add2, Adipoq, Adm, Akr1d1, Alb, Ank1, Ap5z1, Arid1a, Asl, Atp7b, Atp8b1, Blvra, Cacna1d, Cad, Ccl2, Ccl25, Cd14, Cfh, Chd2, Clcn5, Col1a1, Cplane1, Cyp1a1,
Cyp1a2, Dhodh, Epb42, Ext1, Ezh1, Fancb, Fbn1, Fcsk, Fech, G6pdx, Gaa, Galt, Gch1, Gm25541, Gpi1, Gpt, Gys2, Hbb-b1, Hbb-b2, Hcfc1, Hfe, Hmgb1, Hmox1, Icam1, Ikbkb,
Invs, Irf5, Klf1, Lbp, Lrba, Mast3, Nbas, Ncor1, Nf1, Notch2, Nr1i2, Nsd1, Pcna, Piezo1, Pogz, Pprc1, Rab27a, Raf1, Rbp4, Rdx, Reln, Rnf213, Shank1, Sin3a, Slc25a13,
Slc26a3, Slc45a2, Slc4a1, Slc7a7, Slco1a1, Slco1a4, Spta1, Szt2, Tbck, Tbx1, Tbx19, Tlr2, Ucp2, Ugt1a10, Ugt1a2, Ugt1a5, Ugt1a6b, Ugt1a8, Ugt1a9, Umps, Unc80, Usp53, Vps33b

Disease: bilirubin metabolic disorder
An inherited metabolic disorder that involves elevated levels of bilirubin resulting from disruption of bilirubin metabolism.
Identifier: DOID:2741
Synonyms: bilirubinemia; bilirubinemias; hyperbilirubinaemia; hyperbilirubinemia; hyperbilirubinemias
Parent terms: is a inherited metabolic disorder; is a Pathologic Processes
Child terms with annotated genes: kernicterus (1); Gilbert syndrome (6); Crigler-Najjar syndrome (5); Neonatal Hyperbilirubinemia (21); Jaundice (80); Hereditary Hyperbilirubinemia (13)
